Organism: Homo sapiens
Source: TFLink, small- and large-scale evidence (part 1 of 3)

Targets (8585):
SUPT6H, PPP1R15A, RBM39, DUT, IPO7, SLC38A2, MAN2C1, VAMP4, DPYSL2, STK35, MSL1, TRAF3, NUDCD1, ACTMAP, SLC35E3, STK4, POC5, C19orf25, SLCO5A1, TPM3, BAZ1B, NOL11, CACNA1G, HOXA10, SRC,
RANBP1, RAP1GDS1, PPP2R5D, CENPF, MTNAP1, CDYL, SAP30L, TMPPE, GOLGA1, FN3KRP, BBIP1, PDLIM2, CMC2, DNAH7, IBTK, B4GAT1, SLC71A2, RPS6KB1, ADCY7, YIPF7, ETFA, SP1, FAM149B1, ZSWIM4, KIF1C,
PCBP4, ZNF219, TBCCD1, TKFC, AKAP8L, TBCD, ABAT, ZEB2, DCP2, CISD2, PPFIBP2, ZC3H13, HMGN1, C6orf136, TSPAN14, TM7SF3, MORN1, WWC2, NIF3L1, ST7L, SPATA4, MEIG1, ZER1, CSTF2T, RTCA,
ZNF77, U2AF1L4, NDUFV3, NATD1, CEP78, BDP1, WARS1, NSDHL, UBE2N, SLC48A1, XRN2, AKR7A2, C2orf15, MYO5A, APOBEC3C, CCDC22, MROH8, VPS54, KIF20A, PELI3, INF2, GTPBP6, KDM1B, ZNF292, FTCDNL1,
ZKSCAN1, ECHDC1, FCHO1, CLMB, ERI2, TNIP1, TSTD2, ZBED5, NDUFB9, LBR, GFOD1, TEDC1, VTA1, COPS3, EPHX1, TMX4, KDSR, SMAD7, MRPL2, ZBTB40, ITPK1, NXT1, SETMAR, GET1, PROM1,
CCNL1, WHR1, BMP8B, XPO5, PHACTR4, BEND3, ZNF24, OSBPL11, LRP10, SEC11C, STOML1, ATP5PD, LRRC27, INTS4, SLCO4A1, LCP1, LRRC57, GLTP, SLC30A7, PRPF18, CYBC1, GFM2, NFKB2, ATP5MC1, FBXL9P,
STAT5A, CHMP5, ELL3, AKAP1, ATP6V0A2, CALM1, KCNK10, FOXP2, MRPS14, STAM, ALKBH1, FSAF1, CFAP184, NSA2, GARRE1, C2orf42, CLTC, TRMT13, CCDC110, NDUFA9, TULP4, EZH2, GATA3, LYSMD3, SSH1,
ZRANB2, PRPF38A, TXN2, TMX3, ORMDL2, KDM6B, MRPL21, PSME4, EML3, TMED1, LBX2, POLR3H, OSTM1, ATP13A4, ELMOD1, NKAPD1, RAD51AP1, USP54, ERAP1, E2F2, LIMD1, BMAL2, MDP1, ZNF547, ZNF432,
SMCHD1, CUL4B, RABGAP1L, BAG5, CHIC2, CCDC144A, RND2, ZNF234, NDUFC2, ZNF771, CFAP52, ZMAT5, LRP8, BMP1, GSKIP, ZWINT, DLGAP5, PAIP2B, CDK9, PIAS4, TMEM131, RARA, RBM14, BOD1L1, NTRK2,
SMIM20, ERP29, ACD, FARSA, PITHD1, RBBP6, PJVK, ZNF337, RPN2, RAVER2, GEMIN4, DHRSX, MAML3, TMEM192, RFK, ABHD15, ZBTB3, MON2, UBE3C, RNF214, ESYT1, IGHJ1, DSTYK, S100A13, GOLPH3L,
BBS2, SLC39A6, ELL, PSMB6, COPS2, TEAD3, GTPBP4, MRGBP, GGA3, ATP5MJ, PRMT1, RPRD1A, PIGG, CRAMP1, MRPL48, PIGK, WDR73, C19orf53, MBTPS2, BSG, NMNAT1, SEC22C, SSR1, ZNF675, PTRH1,
PLPP5, MAP3K8, LRBA, SLC35C1, GDI2, YBX3, CXXC4, NLRX1, RECQL4, RNF14, DTX3L, IMMP2L, ERBB2, GATB, CDC16, PIM3, RPP40, N4BP2, ESR2, BTF3, WSB1, EOGT, ZNF394, PSMG1, EMC10,
SRF, HNRNPF, AGPAT5, HSD17B8, DHX15, MTERF1, KANSL3, HINT2, UFC1, MTMR4, KEL, SNX16, ZNF605, TPK1, TMEM267, SEC24B, DUSP5, NOL8, ADCK2, BTF3L4, RNF10, POP4, LTA, BUB1, DDB1,
ADAMTS17, RITA1, SCLY, RFX3, CD2AP, DHX40, MTIF2, STARD4, FLOT1, ARHGEF28, KATNBL1, THAP2, CAMKK2, NUDT8, RPA2, ORC2, CDK12, TMEM143, ATG9A, UHMK1, AFG1L, MARCHF2, MACF1, SYF2, PGRMC2,
MAP2K5, CD164, RHOB, CUL1, SDHAF2, DDX19A, STX17, TESK2, NEK6, FAM53B, ATP1A1, CES2, NDUFC2-KCTD14, AHCY, TADA2B, GTPBP10, SENP3, FOXP1, VPS53, SLC25A35, HNRNPL, NUTM1, AK6, KYAT1, RAB11FIP1,
TASOR, EPB41, CBLN3, FMO5, ARIH2, STXBP5L, PGGT1B, KLHDC10, DAG1, TMEM230, ANAPC4, WAPL, GLI1, PDK1, PUS3, TTYH3, CUEDC2, SFXN5, PTPN2, WDR37, AHCTF1, FNDC3B, TARBP2, CALM2, AIFM2,
DLG2, AMBRA1, OGFRL1, CCNT1, ZZZ3, EXOSC7, SLC9B1, DNAJC13, PROKR1, UBE2A, RNF122, NKIRAS2, CTH, BAG2, IAH1, ADORA2A, ZNF211, MELK, ATP5F1B, IFNAR1, HECTD4, MTX1, NDUFA3, SLC4A2, RCC1L,
NR2C2, JMJD1C, EFEMP2, SERTAD2, FUNDC2, ACTL6A, ZNF638, PGP, HYLS1, CFAP298, PDXK, MAP3K12, TMEM201, ZBTB38, UBAP2L, NEURL4, ATP13A3, LIN7C, CCDC191, COL9A2, CSGALNACT2, TOR2A, RHPN1, MTF1, DIABLO,
SNX1, SLC25A10, DOCK9, RPL39, FASTK, MANEAL, GARIN5A, SOHLH2, NOC4L, NEK1, ZNF426, KCNMA1, TMEM147, VSIG10, PLXDC1, MRPS11, IFT80, PPFIA4, ABHD11, RUSC1, CFAP20, SRRM1, POLR2B, NCK1, FZD6,
BLMH, VPS25, YPEL1, MCEE, CAP1, TSGA10, RAB12, MGAT1, CDK2AP2, ATPAF2, HAUS2, EGLN2, POLR1D, COPB1, RPS17, SMYD5, HYAL2, TMEM70, OBI1, NF1, SMARCD2, ATAD5, CSNK1G2, DCTN6, PHF2,
TMX2, RPS6KC1, L3MBTL4, ALOXE3, RNASEK-C17orf49, ODF2, YWHAH, RFX2, GRAMD2B, DIPK1A, CLN5, PRKCI, DHDDS, PXT1, NAB2, MRPL19, ZSCAN30, GNPDA2, KMT2C, RPS23, PRKAR2B, RPL36, KLF13, SURF4, RNF13,
NDUFS1, FKBP2, PRPF39, ITGAE, EMC3, WDFY1, BACH2, EVA1C, ADNP, ZDHHC3, YIPF6, KNSTRN, NBPF11, EAF1, HADHB, BRPF1, DARS2, TERF2IP, BDH1, SLC25A43, COA6, DUS4L, METTL6, ANKRD40, DNTTIP1,
INAFM1, DPY19L4, KLHL2, ENOPH1, EXOC2, TAF1C, GET3, CEP57L1, MTHFSD, ATF7IP, TEAD1, FAM228B, ATP5PF, MRPL1, RBMX, GDAP1, KAT6A, AHSP, TYW3, DNAI7, METTL14, PUS1, LMF1, KIAA2013, VAC14,
POLR3E, PDIK1L, ARV1, SYS1, TLK1, RAD50, ZBED1, PIN1, FBXL12, TTF2, WASL, RPL41, ZNF773, MCPH1, FIS1, ZNF827, LIPE, IKBKB, GPR137B, KCTD15, SERPINB1, CASC3, FAIM, MED31, UBE2G2,
ARID2, TMEM179B, BBLN, SRP9, PPARD, ACAD10, DYNC2I2, RNASE11, LRPPRC, MAT2A, ETF1, ING2, SCAMP2, XYLB, USP16, ARGLU1, APOBEC3D, ETV2, SPRYD7, STX12, LRRC47, TXLNA, RPL35A, HES6, CSDE1,
CCNL2, MYO1C, PCBP2, ZNF609, TRIM37, ZNF646, CCDC117, ADAM15, LRRC37A3, TRIM39, RPS3, ZKSCAN8, SLC37A3, SLC25A40, ERLIN2, RNASEK, VKORC1, KPNA2, FAM47E, PAN3, PSMD3, MIDN, SETD2, EMC1, ZNF500,
RAB18, SEC11A, EZH1, SRPRA, CNBD2, CCT4, ANXA4, DCTN5, ALAS1, KMT5C, ENDOD1, PPP4C, EME1, MKNK1, FKBP11, PEBP4, CYFIP1, COMMD10, NIPSNAP3B, MFSD1, EIF4ENIF1, STK3, WDR90, ZFP64, TTLL4,
GBA1, HERC3, SIAH1, PNPLA2, CDHR3, ATP5MC2, SCAP, C5orf22, NDUFAF7, CGGBP1, PIK3R1, TMUB2, VLDLR, CDC40, H3-3A, FANK1, TGFBR1, NDUFS5, SERGEF, LIPT1, CORO6, ECI1, SGPL1, PLD2, NBPF3,
CCDC174, BCL2, ETHE1, SMIM12, HSDL1, NUFIP1, KIZ, TAB2, CCDC91, SNRPF, CAST, LRIG3, MARVELD1, SLX4, MRPL16, GOLGA3, BLTP2, MXD1, KBTBD4, ZNF684, CD47, DDOST, PPP1R9B, EEF1E1, TAFAZZIN,
PSMC3, FOXK2, HEATR5A, MAP1S, KANSL1, RAPGEFL1, ZNHIT3, FICD, PHKB, IRF8, GPN3, MRNIP, BTBD3, ZFYVE19, PYGO2, CYP46A1, YIPF3, HERC6, CHD1, ARPC4-TTLL3, TMEM129, ARMC1, SETD1B, UBFD1, ILF3,
ZNF652, ATP5MK, CNNM3, ATRAID, KIF23, CTU2, FBLN7, ARFGAP3, TGFBRAP1, VAMP3, PI4KB, FAR1, TMUB1, MYBL1, CCZ1, SLC66A2, PPDPF, DERPC, ALDH1B1, TMEM50B, TPI1, ABCC4, RBSN, AUNIP, CHORDC1,
CNOT6L, AKAP19, PINK1, ENC1, FGF13, RABGEF1, GLRX3, LSM7, ENKUR, COX8C, MDH1, CFAP61, NSMCE4A, GADD45G, REV1, BLOC1S2, CMTM3, SURF2, CKB, HIPK1, GET4, CBL, TRAPPC3, ST3GAL5, TTC4,
CHMP6, EIF3E, ENO2, MAK16, TIMM13, MTCP1, PTRH2, CAMKK1, HRAS, ZNF460, HNRNPH1, TUBA1C, ARMH3, POGZ, GNL1, KCNAB2, UBA2, DNAJC21, HSPE1, SLC30A1, OSGEP, RAB7A, LIMK2, PWWP2A, TTC17,
RNF139, DOLPP1, GLO1, SMG8, ZNF623, CDYL2, SSH2, ELF1, KAT7, SH3RF1, TP53, STRIP2, USP35, TMED7, APIP, DZANK1, ABHD12, IREB2, PHF1, YIPF2, STAG3, LRRCC1, PROSER3, TBCK, FANCC,
RCN1, ENTR1, ADPRS, GPR157, KIAA1586, VAMP8, NUBPL, DHX32, C11orf91, IL17D, CAPN7, BMPR1A, PCSK7, CDK5RAP3, TCTN3, FBXW9, EHD1, C8orf82, ZNF143, ENTPD6, PCNX3, GPATCH11, MYO1E, MPPE1, DAAM1,
NFIB, MNT, RAP2C, TMEM208, LDLR, CHST10, NHLRC2, PBLD, CRTC3, BNIP3, NARS2, FAM217B, PTPRE, FAM219A, LAIR1, FGD6, ARL6IP4, SAP130, JMY, ZNG1B, KIN, GALNS, GCLC, HYPK, DTD2,
GRB10, ZNF232, LRIF1, OXLD1, POLR2I, IL18R1, NUP93, NME7, HEBP1, ZNF428, ATXN7L3B, SERHL2, DCLRE1A, SLC25A22, OXA1L, ARHGAP28, DYRK2, SESN1, APLF, ACO2, FAM13B, FNIP1, EIF6, TNK2, HMGXB4,
CUL2, YAE1, BNIP2, DXO, SETD3, SH3GLB1, BPGM, ABHD4, PEX2, PDGFC, RMND1, MCM3AP, SLAIN1, MGAT4A, CNOT6, FBXO33, EMC4, CREBZF, HSD17B12, QSER1, THOC1, CORO1A, MCL1, KLF10, SPICE1,
FSCN1, IPO5, UTP11, ZNF692, PYCR1, CENPBD1P, ZNF511-PRAP1, RSAD1, SGO2, PDHA1, TIMM9, ANO10, SLIRP-OT1, MDH2, UBE2Q1, CPAP, RPS26, POLR1A, ZNF780A, MAPKAP1, TMEM266, IRGQ, MTPN, CIRSR, ATAD1,
SESTD1, KIAA0319L, WDR59, PANK4, NAA20, GSTP1, NKAIN2, RPUSD4, DEAF1, RNF4, ALS2, LAT2, ZNF627, GNAI2, PHLPP2, EXOSC9, KNOP1, UBE2Z, CENPL, SMC6, OTUD3, TRBJ2-7, CCHCR1, PSMD7, COG7,
KLF8, NPIPB2, SNX8, SND1, UVSSA, TMEM243, ZSWIM5, LIN9, B4GALT4, TZMP1, CCDC43, WFDC3, NAA16, CDK10, NOP9, UHRF2, EIF4G1, AP2A2, RPS5, FLT3LG, SLC4A11, ITGB1BP1, DHX36, LYSMD1, RARS2,
ESPL1, ARNT, ATE1, AQP1, TEX38, SYNJ2, MGMT, CDC26, TMCO6, SUPT7L, ZNF783, ZMAT2, TRMU, MMS19, ANKS1A, MICALL2, TMEM87A, ELOC, LYRM2, SLC25A3, RFC4, ADK, OVCA2, PPM1L, RBM38,
RPL18, LZIC, PIP4P2, FZD7, NDNF, HNRNPA2B1, NSUN5, RNF114, PLEKHM3, SHC4, MED18, ACYP2, NAAA, CHMP3, SCPEP1, BHLHE41, ADAM10, BLTP3A, ZNF746, DDHD1, RNF168, H2BC17, SAC3D1, GARS1, EFR3A,
GSTM1, SOX6, FAM168A, POLR1G, RDH10, RHOT2, COX7C, GOPC, AKTIP, HCFC1, VARS2, ACTG1, CCNT2, POMT2, GOSR2, SF3B2, SLC25A11, LYSET, ITSN2, EHBP1, TMTC2, CDK18, SEL1L, DDX1, SPECC1L,
SWSAP1, ZNF613, NGLY1, MED30, HERC1, MFAP3, ACCS, PHF23, SPAG16, RPL23, BICDL1, CPD, MKS1, UBE2I, TRMT112, SWT1, PARP8, POLR2J, TENT2, SH3BGR, HNRNPM, B3GNT8, EIF3I, SPC25, COG1,
TOP3A, NPHP1, HECTD2, HEXA, C1orf122, HIPK3, DENND5B, KIF16B, CFAP43, LONP1, TRIP4, CHP1, DHX37, COMMD3-BMI1, TMEM134, AP4S1, TGIF2, RIPK1, IFT46, CMTR2, MTIF3, TFEB, RAB13, MTMR2, ITPKC,
TRIM62, ZFP30, PDCD6, INPP5D, NDUFAF5, COQ9, RETSAT, ZC3H7A, BUD31, PSMC2, BBS7, SNX10, STMP1, TYW5, KLHL24, CIAO2B, AKAP13, PHF12, RMND5B, TMEM175, LMF2, VWCE, LRRC8A, ARID1A, TCEAL4,
STOM, COL19A1, NT5DC3, PFKP, XPR1, UQCRC2, ATP8A1, VEZF1, TTK, C2CD2L, U2SURP, ACTR6, SKI, DENND11, STAT1, EPC2, SDF4, TECPR1, SPG21, SAE1, RPS10-NUDT3, BECN1, KCTD6, RANBP10, USP15,
SLC16A1, SDF2L1, FBXO48, RFX1, METTL15, GSK3B, TMEM217, CAPZB, CCDC69, NCAPH, CHD9, GNL2, PSMD6, FAM227A, INPP5K, E2F8, SEC61B, TNIP2, GPANK1, MRPS23, LIN54, PYCR2, PEPD, CIPC, PHC2,
KIF18A, TRMT44, CASP8, MTURN, AGBL5, TBPL1, NCBP3, SMC3, STEAP3, NKAIN4, EIF1B, KGD4, CPSF1, SLC25A51, DDX11, TRBJ2-6, MROH1, RPL22L1, PRKCD, TEX30, ARID3A, RPL17, APBB1, RNF111, BOP1,
ZNF391, PICK1, DZIP3, PGAP6, FZD2, CTNNBL1, SART3, ACTR3, AGTPBP1, MRPL46, ARPC1B, IGHMBP2, GID8, CDHR2, NDUFA10, RAVER1, EML6, UBE2D2, SPAST, RPL38, MVB12A, ATF2, USP32, COQ10B, CDK5RAP1,
SLC38A10, HSPG2, SLC26A6, PHF8, CNR1, DDX60, HLA-DMA, BORCS7-ASMT, ARPP19, PDSS2, ADRM1, FAM222A, XKR9, PHF6, TRIM46, GEMIN7, BOLA3, IL5, UNC93B1, RAP1B, GLI3, PMPCA, PRDX1, CDK16, NSUN2,
PPP1R42, PPP1R13B, NUP153, RPL5, FTO, MICOS10-NBL1, RBM4, RABL2B, AHCYL2, SNX29, DDX46, B3GALT4, CD82, COX6B1, TMEM237, CDC37, P4HTM, SNRK, UQCC4, SLC25A29, CCDC125, PER3, PANK2, GSTO1, TANGO6,
PRC1, ZNF678, SLC20A2, TAX1BP3, SUMO3, UMAD1, CENPQ, FOXD1, ZSCAN21, TBXAS1, ERH, CEP41, PCMTD1, CCAR2, MIA2, SERINC5, PTPRG, TDG, FAM135A, B9D2, RASA2, GCC1, ORC3, CDK13, GPR21,
NAA35, GRHL1, MALSU1, PYROXD2, PRKAR1A, NR1H2, RIMKLA, GPS2, MRPL17, C3orf80, AKAP3, TMEM256, CCDC137, GYG1, CLPP, USF3, PDHB, ERV3-1, VPS26A, GALNT2, ABT1, OTUB1, CCDC148, CCPG1, COQ8A,
DPH7, FAM114A2, CD55, TMEM168, UNC50, RBM12B, HTRA2, SOX7, TXNDC12, ATP5F1D, DIMT1, GLB1, NDUFB3, PEX14, ALKBH5, IKZF4, PIP5K1A, SLC43A2, RFESD, FUZ, RAD23B, MED28, SRP68, SAXO6, NFYA,
APCDD1, OTUD5, ZNF611, DRC8, SLIRP, TNRC6B, TTC9C, ITGB8, SUCO, ZNF792, RAB11FIP3, COQ4, FBXO31, MORN2, CTNS, DENND6A, BEND6, OSCAR, SSBP2, SSX2IP, PPP6R3, NDUFAF4, ECI2, CRADD, ASAP3,
ZNF587, OSBPL8, GALK1, RAB3GAP1, TXLNG, UBXN6, PNKP, CMTM7, MPP3, ZDHHC17, SLC25A14, INTS12, TAF13, POLRMT, AAMDC, JAG1, SHB, XAB2, ATP2A1, HECTD1, CLCN2, ARL4A, NUDT18, MCOLN1, TMEM14C,
AKT1, UBE2H, ATP2C1, DCTN4, RREB1, TMEM59, WDR13, P4HB, FAM241A, SOCS3, SPATA2L, SRSF2, POLR1F, DDX52, MXI1, DHRS4, CLN3, MON1B, TWF2, ELOF1, NIPAL2, OSGIN2, NR2C1, NPAT, H2BC21,
COQ5, SIRT3, RB1, EPRS1, MAP7D1, ILKAP, DPY19L3, HSDL2, BCAT2, ADAM9, TRAPPC6B, VPS8, DOCK4, ITK, NDUFA5, PHF14, PHB1, RNF40, ECH1, RCBTB2, CFDP1, ENTPD4, PRDM15, SDSL, TAB3,
TRIM35, PPCDC, MKRN2, CUL9, GRK5, ROBO1, RNPEP, CREBL2, PCLAF, ZFYVE9, HSPA14, ASAP1, TNIK, KMT2A, PCNP, PRPF8, ANKZF1, ARPC1A, PAOX, PRR3, PDPK1, LRFN4, RARS1, METTL21A, SLC1A4,
IRF2, TBC1D30, PANK1, ARL4C, VPS35L, CLTCL1, RETREG2, PRCC, HK1, SORL1, C19orf12, PDZD7, RTCB, ZNF414, STAT2, UBE2K, RAD9A, RPL17-C18orf32, NENF, TAF4B, RPS6, ZSWIM6, ABHD17B, ACO1, RNF44,
ZSCAN26, TMEM62, GPS1, AGO3, SAT2, MLF2, ZXDC, GATM, SNRPB2, NFIA, NOL9, SMUG1, TEX2, PAM16, MBNL1, TPD52, ARF4, HDAC5, ZNF445, CDKL5, ZNF146, DNAL4, SDHA, ZNF749, ESYT2,
SGPP1, MTUS1, SFT2D2, LRP6, PEX13, SF3B6, IFIH1, GLRX2, SLC39A1, PPOX, RTN3, RIC8A, ZNF593, INTS13, DNMT3A, ACAD11, CNTRL, TRMT61A, SON, WDCP, NR1D2, DOLK, MRC2, MYO19, TFR2,
RHOT1, EMC7, ARL14EP, SRP14, KCNA3, SLC67A1, MPV17, RMP64, CARHSP1, INPP1, AFG2A, IFT88, RAB4B, HDDC3, TP53BP1, PEX39, USP5, SDE2, UBR4, CAPN5, SAMD4B, PSMD14, L2HGDH, CAMLG, MED23,
PPP6C, MSH3, PCGF3, WDR19, BCL11A, ELAC2, HLTF, SUB1, ALG12, PRADC1, BAP18, TAB1, SELENOS, UNC13B, RHBDD2, FRAT2, USP53, LAMTOR4, KRR1, PIK3CA, AKT3, LSS, CCDC126, PAX6, EDEM1,
TRIP13, WBP1, BTBD9, ROR1, CPEB2, RBAK, GABARAPL2, RNF169, USP48, ZBTB34, NR1H3, ZW10, RAD17, CANX, DCAF12, YY1AP1, FOSL2, NUP42, LARP4B, CHSY1, MRPS5, PAFAH1B3, NQO2, DCK, ENTPD7,
NIT1, SERF2, CHN1, ZSCAN9, TFPT, VPS37B, SNRPD1, VEZT, TXN, DUSP12, SMAD4, MRPS22, LDB1, ARRDC2, C1orf35, PRELID2, MBIP, AMIGO2, SARAF, AK7, ZNF497, TYW1B, RNF115, CSKMT, GALC,
USP24, AURKB, ANKRD13C-DT, RSPH1, ZNF566, ERICH5, SLC16A2, AMDHD1, DNAJA1, MSRB3, DNAJC19, MTF2, SPRY2, BANF1, TRAPPC2B, ZNF345, IQCC, ZNF510, PPP1CA, UBR5, MCRIP1, TUBD1, ZFAND5, B3GNT2, DDX25,
SLC44A1, CCNI, FAN1, SEMA7A, AMDHD2, DGAT2, COX17, RAB1B, UBE2E1, UNC119, FAM162A, RNF149, OPA1, EFHB, INTS14, RRAGC, TTC27, REEP5, ALDH3A2, YIF1A, EPC1, IMP3, RAB29, SRRT, RAB33A,
LITAF, VRK3, SNAP23, ARHGEF11, MINDY1, CCNE1, TTL, NLK, DRC4, BMPR2, CASP3, FAM32A, MYDGF, ST3GAL3, NEK3, PKNOX1, ALG13, XRCC4, COX19, POGK, PARP4, BMF, PCNX4, CLUH, SBNO2,
H2AC21, TMEM123, UBTD1, ZNF775, STX2, TSHR, TTC9, CORO2B, ATM, ZCCHC4, PA2G4, KLF6, CALM3, ZNF664, GABPB1, AP2A1, ELAC1, MELTF, PLOD2, PPP4R3B, CLCNKB, PAX5, HSP90AA1, BAG6, POR,
SUPV3L1, DSCC1, MAD2L2, ACSF3, LDAF1, CPEB4, CIP2A, MSRB1, SIRT7, MAX, PFAS, FANCM, MAN1A1, TAF1D, PIM2, NT5C, TMEM63B, GINS4, STAT5B, ZNF764, SOCS5, SHF, NAGA, XRCC1, PDE8A,
ACAP3, MIEF1, TRHDE, MRPL30, UPP1, CRTC1, TCAIM, TCEA2, CATSPERD, ZNF776, KLC2, L3MBTL2, PTCD2, RPL14, CUTC, SCAMP4, GPR176, ITPKB, CHST15, UBALD1, CHCHD7, CNTROB, ADAMTS6, AAAS, MRPL58,
DAP3, TNFRSF12A, WDR4, TRIM14, CHRAC1, CLN6, FAM171A2, ZNF213, IMPDH2, LRSAM1, IRF3, QNG1, CKAP2L, USP27X, VPS26B, TOP6BL, SRSF4, FXR1, RXYLT1, ZNF177, HTATIP2, ZNF74, RPSA, HMGB1, RRM1,
TMEM222, TTLL5, NCAPG, TRMT10C, GOLGA7, ATL3, PUF60, C17orf58, BCL2L13, ZDHHC2, LONRF1, ZFAND6, WRNIP1, PTBP3, BIRC6, RPL29, MKI67, ERN1, NKRF, TMEM79, BLZF1, VPS16, ABL2, CBX5, PGM2,
PARD6A, GPHRA, WDR81, TRAPPC10, KRI1, TM2D2, WBP11, ATXN2L, RAD51, VHL, SEPTIN7, ZNF189, SLC12A5, PHKA2, SLC29A3, DNM1L, UBXN4, BLTP3B, TAF12, ZNHIT1, FMC1, MED1, RNF31, SNAI1, ZNF800,
IL15RA, FBXW5, EIF3M, MRPL39, UPK3BL1, GPATCH2, GOT2, MCRIP2, RPL6, NRBP1, HSPBP1, RPS28, TRMT1, SLC35E2B, MBOAT2, KCTD9, CLHC1, PNRC1, ROCK2, MED26, SGCB, TRIB2, TRIM7, TAF5L, RAPGEF3,
ARHGEF12, HP1BP3, BCL2L2, CENPU, TMEM45A, PRELID3A, AMPD3, CNST, ZNF768, MARCHF9, FLYWCH1, FASTKD4, CCDC38, DPP3, KLF15, IDUA, EEIG1, ST3GAL1, WASHC5, FEM1B, AKR1E2, BUB1B, ORAI1, RPL27, PDIA4,
SPRING, AANAT, BCAR3, ZNF70, TSNAXIP1, DNAJC10, HSPBAP1, DPAGT1, PREB, MRPS21, CCDC169, MICALL1, KIF21B, PDE3B, ZNF439, AP1AR, ZC3H12A, SPATA20, HECTD3, SPATA2, TOX2, RFNG, COLGALT1, MBD1, ENTPD5,
UCKL1, PRKACA, POLR2L, PPP1R35, ARHGEF1, DDX24, DHRS3, FGFR1, CDIP1, RPIA, MCRS1, ZNF343, GFER, HROB, DENND1A, MRPS18B, PGAP3, HLA-B, FAM221A, TMEM187, SUPT20H, SACK1F, HYAL3, ST3GAL4, TCEANC,
ANKRD9, TP53INP2, EIF4A3, CHMP7, PLEKHA5, TOM1, C11orf98, C1orf53, DHX57, COTL1, EXOSC2, SMAP2, POLR2C, TENM3, TNRC18, TUBB4A, ZNRD2, ANAPC7, MAPK12, TSPYL2, RPS3A, ZNF268, ZDHHC14, CYB561D1, BACE1,
CREG1, TRUB1, LTA4H, PISD, ARFIP2, STX18, ITGA4, CEP83, PRKD1, CANT1, TK2, HSPD1, SMIM8, ASF1B, GTF2F2, JMJD8, IDE, CDC23, PAQR9, DEDD2, DUSP23, PSMB10, THOC3, ZNF346, TTLL12,
FBXL3, MARK1, MET, NDC1, PSENEN, VPS11, SARS2, THBS3, ECT2, MST1, TPCN2, GDF5, CDC42, MUTYH, CEP131, BLOC1S6, ZNF763, RAB11FIP5, KRAS, SELENOH, RASSF7, NAGLU, MAP4K3, SPMIP4, COPS7B,
ADGRA3, IPO11, CHUK, FNTA, ASXL1, HNRNPH3, LYAR, CBX2, ABI1, VGLL4, TTC13, WDHD1, RGS12, TMEM39B, MORC2, TST, MOAP1, AKR1A1, XYLT2, NFYB, ROGDI, PTCH1, LRP2BP, B3GALT6, NIPBL,
MRPS34, ZNF787, PLAUR, TMA16, SMIM26, MOSPD1, SRPK2, CD274, ZNF513, PCDH9, CBY1, SPATA24, TLE4, NOAZFP, CCDC138, CENPH, FAM174A, CST3, RBM8A, MKRN1, LARP1B, NMT2, ATG13, MTHFD1, KLHL8,
GNG7, USO1, CCDC97, ARHGEF2, CCNE2, RNF212, GINS1, RAB23, CHMP4A, ERCC8, WDR41, SMPD4, PCDH8, SINHCAF, MRPS24, USP19, ARCN1, TCTA, RYK, CUL5, UQCC2, SUN2, RPL36AL, ZNF587B, NEK9,
AFDN, SOBP, NOP53, RRM2, CLINT1, PSMB5, ATP8B3, PMM2, CAB39L, C8orf58, DALRD3, RAB5A, TEX9, PIAS1, DDX56, ZNF624, B4GALT7, ROM1, RHOA, POLR3K, DPYSL3, SSBP3, THEM4, MSRB2, ST8SIA5,
PIDD1, PSMA1, NOXO1, TMEM170B, ZFC3H1, AATF, NCEH1, ZNF225, ITGA7, PDCD6IP, KBTBD2, C4orf36, MRPL38, TUBGCP3, STUB1, KCTD20, PTPMT1, TRAPPC8, RANBP2, PLEKHF2, PDCL, SLC10A7, GTPBP1, WDR48, NIPSNAP3A,
PDK3, RUNX1, PAAT, VTI1B, MRPL51, ALAD, SHFL, IFT70A, MFAP3L, PIKFYVE, RGS10, VGLL3, SMIM13, H1-2, LPCAT3, PEF1, POLL, KIF13A, TSC1, ETFRF1, NPHP3, TIA1, ZBED8L, C21orf58, SEMA6D,
POLR2J3, PPM1D, COQ10A, ZNF584, ERGIC3, GLMN, CCNQ, GRB2, MTCL1, ECE1, BEND7, CTSO, PTEN, HS2ST1, TUBE1, VOPP1, ZNF18, CLPTM1, PGM3, LEF1, APPBP2, ERO1B, ZNF425, ARAP1, EEF1AKMT4-ECE2,
GPR35, DLG1, LMNTD2, CA13, SLC66A1, DNAJC8, YIPF4, TRIM68, NFIX, TMEM91, MLEC, TCAF1, FAM117B, KRABD3, CIRBP, ISY1, COIL, RBM18, IMMT, KTN1, AMD1, TGIF1, SNX13, ELMO3, GHITM,
STX3, ZBTB4, USE1, OGFOD1, NUF2, SDK1, EHMT2, CETN2, PHB2, ZFP91, IRF2BPL, TCF3, TFDP1, SNRNP40, SNRNP70, POLDIP3, KLLN, ELP1, UGCG, DCLRE1B, UTP18, UBA1, SIK2, PGM2L1, SERPINE2,
ABHD17C, GAA, PPP2R2A, UBXN7, C14orf93, CCDC122, ATP6V0D1, CARS1, METTL17, ZDHHC16, CCSER2, PXK, HMBOX1, QRSL1, PIGC, LRRC8D, ZNF710, ABHD5, TGOLN2, ALG6, NHP2, PCIF1, CAPN1, MTHFR, TAF10,
ZNF830, PIK3R4, DEPDC1, SRCAP, MED16, PRORP, LSM1, HSP90B1, FKRP, GPR85, IFI27L1, SPRY4, KLHL5, JSRP1, HAUS4, UBL4A, SCFD2, C9orf72, CNP, ALOX5, ITPRIPL1, IDNK, SELENOF, NUDCD3, UGDH,
ARHGEF19, FBXO38, PDIA5, PACSIN2, GALT, ERAL1, ZFHX2, SLC52A2, COPS9, SMARCD1, ZNF862, IFT74, ANKRD17, CDC25B, PAWR, ACADVL, COMMD9, DDX17, DNM1, SPEF1, GTF2E2, OTUD1, TMEM232, SLC7A6, APOBEC3G,
SETDB2, PUS7, PRDM4, ZNF354A, ZBED4, CEP55, ZBTB48, CDH24, IRF7, MINK1, SLBP, SMARCAD1, NAPG, SOX12, UBE2F-SCLY, CCT6A, NDUFB1, CNBP, DMXL1, SLC35B1, ATG2B, C19orf47, TCHP, ZSCAN5A, NFAT5,
SLC2A8, COX18, TMEM50A, PDE6D, BTBD1, KANSL1L, FERRY3, DPH5, RAF1, BZW2, CLASP1, FAF2, DHX9, ZC3H3, IFRD1, NAF1, CYFIP2, CYSRT1, PTPDC1, TFCP2, SYK, DYNC2LI1, RXRB, FBXO42, TRAPPC12,
ZC3HC1, SF3A2, SLC39A13, RPL35, RTL8C, KCTD3, ASTE1, ARL5A, LACC1, NME6, BCCIP, NR3C2, ANKRD16, OTUD4, MIMS1, CHID1, CRELD1, TMEM127, MGST3, SLC5A6, PLAC8, DYNLT2, POU6F1, OTUD6B, USP25,
GLUD1, SLC27A6, SACK1D, GLOD4, YBEY, PLBD2, ARHGEF39, UBTD2, FUBP3, TLN1, PSME3, ZNF778, MRPS25, TMBIM1, UTP6, RAD23A, TOMM22, HEY1, LARP6, UTS2B, YPEL3, PIPOX, DRAP1, RIBC2, PPIL3,
QPCTL, FANCE, JAZF1, NAGPA, FH, L3MBTL3, NKD2, SETD7, TIPIN, THAP8, CENPE, PPP1R2, HFM1, PRPF40B, NPTN, POLE3, SEC61A1, ISG20L2, RNFT2, PRKRA, CCDC88B, LRRC37B, NCAPD2, MBTPS1, EVI5L,
JMJD4, LENG8, C9orf78, TCEANC2, VTI1A, TUBA1B, CZIB, PPP4R3A, CDCA8, TMEM204, PGAP2, RNH1, HLF, WDR77, NCAPD3, ABR, ARL13B, TENT4B, WDR27, ZSCAN25, PHETA1, COX5B, GREM1, EIF2A, MARCHF6,
ZNF207, DYNC1I2, COQ2, PCBD1, TIMM10B, RELA, CACTIN, AP3M2, ZNF721, ASB6, BIN3, PGD, ARMC10, RBM48, TEX22, GSE1, LMO7, ISG20, E2F6, ACAT1, KIF21A, NFE2L2, ACSS2, F8, EXTL2,
CSTF3, GTF2A2, SMYD3, PDE10A, MAN1B1, RBM3, C9orf43, SAV1, SF3A3, TUBGCP2, NDUFA13, BBS1, PEX12, ZFTA, ZNF264, BBC3, FIGNL1, REXO4, FRY, TLE5, RAB10, PRKRIP1, C10orf143, RTRAF, NREP,
CIAO2A, MVB12B, IKBIP, ANKRD23, USP45, GNAT2, RPL15, AREL1, ARL2-SNX15, RASAL2, ATF7IP2, NADK, BCAS3, CCDC62, ZNF589, HDLBP, VMA21, CSTPP1, CFAP119, PTPN9, ATXN1L, CCDC106, ZNF93, SNAPC4, FAM216A,
FBXO10, LSG1, SIRAL1, DNAJC11, DGKA, GSS, MTBP, F12, SYN1, DCTN2, STT3B, TIPE1, CFAP298-TCP10L, ZNF529, LCA5L, ESCO2, NRG4, SLC43A1, CCNB2, APMAP, TFB2M, SLC35E1, PLSCR4, PSMC3IP, RPA3,
COQ7, ODR4, SKP1, SEC61G, ITPRID2, RABGGTB, SSBP4, N4BP1, NRBP2, ATG16L2, VDAC3, GPR108, NPRL2, RNF213, SNX15, NOP16, BRD1, ASPH, NCAPG2, TSC22D2, MRPL52, ERMARD, UFD1, SLC1A5, LONP2,
DPH1, SEC22A, MYADM, THAP4, PRSS27, COG8, CLN8, SACM1L, NBEAL1, MED15, KATNIP, GSAP, ZNF324B, RPGRIP1L, ZNF614, LFNG, CRCP, SPATA6, ABCC11, C20orf96, CYC1, HNRNPUL1, DMGDH, FILIP1L, TMEM138,
SLC15A4, BCL2L11, LPCAT4, LPAR2, ZNF606, AMACR, MIER3, NOTCH2NLA, HOMER2, KAT6B, PI4K2A, EIF5B, CENPP, CDCA7, JUP, CDK19, VAMP2, ZNF669, ABCD4, MRPL11, NUDT3, PPP2R5C, ATP1B3, FAM169A, CHCT1,
PEX5L, NR2F6, TPT1, MRPL34, EYA3, ZNF770, ZNF805, CCP110, TTC19, ERF, SART1, STK26, NIBAN2, ANAPC2, PRRG4, PDE5A, RNF141, RAB3GAP2, NCOR1, FASTKD1, EFHD2, SLC12A2, BID, EMILIN2, SCYL2,
ZSWIM3, FBXO6, MGAT4B, DNAJC7, OGA, KDM4C, TET3, DHRS7B, KEAP1, UCHL3, TBK1, RUBCN, RIOK1, SLC16A6, TTLL1, ZNF580, LRRFIP2, ASCC3, DISP3, UBL7, SPAG1, PPCS, TRIM58, KIF9, THAP1,
SCAF1, ARHGDIA, PTER, NANP, SH3TC2, NGRN, RPS11, OSTC, ALDH6A1, AGAP3, PPP4R1, NBR1, PSEN1, PSMG2, MRPL57, SCAF8, HOXA7, NEK8, PTGR3, RAB26, AP1G1, BCAS4, DHX58, GUK1, ATP5ME,
PITPNB, CTDSP1, TIMM29, ZBTB14, PCSK4, DBNL, H2BC4, H4C1, ZDHHC5, IGF1R, MBLAC2, MEAF6, UBXN2B, RBL1, NOP56, RELL1, NDUFS7, SLC49A4, KLHL26, BCLAF1, THAP6, CSAD, EXD3, PAPSS1, JRKL,
ELK1, ADI1, HAGH, THAP3, HMGCR, PHTF1, ELOVL1, RRP7A, CNOT7, HGH1, BBOF1, EIF5, GXYLT1, PGM1, TRIM3, CFAP99, TAOK2, RPS14, SGF29, COPS5, COMMD6, CEP135, RALGAPB, SIRT5, SPINK2,
SPIN2B, CBX3, RBM25, COQ8B, MDGA2, TSLIG3C, MPG, SNAPC5, ZNF526, PDLIM7, SMYD4, RNF41, FRS3, DLGAP4, WNT10A, UBE2C, C1orf50, SNX25, CPNE8, CEP120, PAFAH2, FBH1, METTL26, MMS22L, FBXW11

Transcription factor: CXXC1 (CXXC finger protein 1)
